# arsonoacetate metabolic process

Organism: Mus musculus
Source: Gene Ontology annotations
Aspect: biological process
Evidence codes: IBA biological aspect of ancestor; IEA electronic annotation; ISO sequence orthology; ISS sequence or structural similarity

The chemical reactions and pathways involving arsonoacetate, a synthetic, organic compound containing a single arsenic atom. Arsonoacetate and other arsenic containing compounds are used in agricultural applications as animal feed additives, cotton defoliants and post-emergence grass herbicides.

Genes annotated directly (2):
- As3mt (arsenite methyltransferase): involved in, ISS; IBA; ISO; IEA
- Hemk2 (HemK methyltransferase 2, ETF1 glutamine and histone H4 lysine): involved in, ISS; IEA; ISO

Identifier: GO:0018872
Synonyms: arsonoacetate metabolism
Parent terms: is a xenobiotic metabolic process; is a carboxylic acid metabolic process
